GO term: uridylyltransferase activity
Species: Xenopus tropicalis
Database: Gene Ontology annotations
Description: Catalysis of the transfer of an uridylyl group to an acceptor.
Identifier: GO:0070569
Synonyms: uridyl transferase activity; uridyltransferase activity
Parent terms: is a nucleotidyltransferase activity
Child terms with annotated genes: UDP-N-acetylglucosamine diphosphorylase activity (2); UDP-glucose:hexose-1-phosphate uridylyltransferase activity (1); RNA uridylyltransferase activity (3); UTP-monosaccharide-1-phosphate uridylyltransferase activity (1); UDP-N-acetylgalactosamine diphosphorylase activity (1)
Aspect: molecular function
Evidence codes: IEA electronic annotation

Genes annotated directly: enables, IEA (5):
tut4, tut7, uap1, uap1l1, ugp2

Further genes annotated to more specific terms (2):
- tut1 (terminal uridylyl transferase 1, U6 snRNA-specific)
- galt (galactose-1-phosphate uridylyltransferase)
